Phenotype: Vitelliform macular lesion
Species: Homo sapiens
Database: Human Phenotype Ontology gene annotations
Description: Egg yolk-like (vitelliform) maculopathy is a lesion caused by the accumulation of material, often lipofuscin, in the subretinal space underlying the macula. Lesions may be singular or multiple, and may be either sharply or poorly demarcated.
Identifier: HP:0007677
Synonyms: Vitelliform macular lesions; Vitelliform-like macular lesions
Parent terms: is a Yellow/white macular lesion

Genes with this phenotype in their diseases (4):
- PRPH2 (peripherin 2): vitelliform macular dystrophy 3 (OMIM:608161, 1/1); Adult-onset foveomacular vitelliform dystrophy (ORPHA:99000, very frequent)
- BEST1 (bestrophin 1): Adult-onset foveomacular vitelliform dystrophy (ORPHA:99000, very frequent)
- IMPG1 (interphotoreceptor matrix proteoglycan 1): Adult-onset foveomacular vitelliform dystrophy (ORPHA:99000, very frequent); vitelliform macular dystrophy 4 (OMIM:616151, 8/8)
- IMPG2 (interphotoreceptor matrix proteoglycan 2): Adult-onset foveomacular vitelliform dystrophy (ORPHA:99000, very frequent); vitelliform macular dystrophy 5 (OMIM:616152, 1/2)
